vacuolar proton-transporting V-type ATPase complex
Xenopus tropicalis, Gene Ontology annotations

A proton-transporting two-sector ATPase complex found in the vacuolar membrane, where it acts as a proton pump to mediate acidification of the vacuolar lumen.

Identifier: GO:0016471
Synonyms: vacuolar hydrogen-translocating V-type ATPase complex
Parent terms: is a proton-transporting V-type ATPase complex; part of vacuolar membrane
Child terms with annotated genes: vacuolar proton-transporting V-type ATPase, V0 domain (6); vacuolar proton-transporting V-type ATPase, V1 domain (8)
Aspect: cellular component
Evidence codes: IBA biological aspect of ancestor; IEA electronic annotation

Genes annotated directly (3):
- atp6v1g1 (ATPase, H+ transporting, lysosomal 13kDa, V1 subunit G1): part of, IEA
- atp6v1g2 (ATPase H+ transporting V1 subunit G2): part of, IEA
- atp6v1g3 (ATPase, H+ transporting, lysosomal 13kDa, V1 subunit G3): part of, IEA

Genes annotated directly: part of, IBA (6):
- atp6v0a4 (ATPase H+ transporting V0 subunit a4)
- atp6v0d2 (ATPase, H+ transporting, lysosomal 38kDa, V0 subunit d2)
- atp6v0a1 (ATPase, H+ transporting, lysosomal V0 subunit a1)
- tcirg1 (T cell immune regulator 1, ATPase H+ transporting V0 subunit a3)
- atp6v0d1 (ATPase, H+ transporting, lysosomal 38kDa, V0 subunit d1)
- atp6v0a2 (ATPase H+ transporting V0 subunit a2)

Further genes annotated to more specific terms (7):
atp6v0e1, atp6v0e2, atp6v1b1, atp6v1b2, atp6v1c1, atp6v1c2, atp6v1h
